Disease: autosomal dominant intellectual developmental disorder 63 with macrocephaly
Species: Drosophila melanogaster
Database: Alliance of Genome Resources disease annotations
Description: An autosomal dominant intellectual developmental disorder that has material basis in heterozygous mutation in the TRIO gene on chromosome 5p15.
Identifier: DOID:0061036
Synonyms: autosomal dominant mental retardation 63 with macrocephaly; MRD63
Parent terms: is a autosomal dominant intellectual developmental disorder; is a Macrocephaly
Evidence codes: IEA electronic annotation

Associated genes (2):
- CG46491 (uncharacterized protein): implicated via orthology, IEA based on TRIO (Hsa)
- trio (trio): implicated via orthology, IEA based on TRIO (Hsa)
